cytochrome
Homo sapiens, Harmonizome dataset GeneRIF Biological Term Annotations

Enables the directed movement of electrons within the noncyclic electron transport pathway of photosynthesis. (Gene Ontology, GO_0045157)

Set type: biological term
Association: gene-biological term associations from literature-supported statements describing functions of genes
Measurement: association by literature curation

Genes (233):
TLR2, COX5A, CYP2R1, ACHE, CYP24A1, HK2, TRAP1, PTH, SURF1, TP53, CDKN1A, BIK, PON1, CYB5A, MIR214, GC, COA1, CYP21A2, APOE, IDO1, ATOX1, HSPB1, STAT1, AHR, NOX4,
MTARC1, NCF1, CYCS, CYP2B6, DNM1L, BCAP31, PRKCD, CYP19A1, CYBRD1, YWHAE, RPS6KA1, MAPK8, NUMB, NR1I2, OPA1, BCR, CYP1A2, UQCC1, SP3, CYC1, CTSB, FAS, CYP2C8, VDR, APAF1,
COX4I1, CYBB, BAG1, CCN1, UQCC2, SLC25A4, VDAC1, CAV1, XIAP, GHITM, CYP26A1, PHB1, SOD2, EGR1, ACAT1, CHEK1, AIFM3, FDXR, UGT2B7, CASP8, CCN4, MTARC2, IMMT, PPARA, MTCH1,
PDGFB, MMP9, SNCA, MT-CYB, CYP3A5, TRIAP1, FMO3, PRF1, GSTP1, FSHR, BECN1, CYP46A1, CASP2, TIAL1, FADD, PINK1, S100A8, HTR2A, RTN3, CSF3, CYP11B2, PIK3CG, PRKN, HRAS, AKT1,
MT-CO3, CYB5R3, MIR223, MIF, COMT, POR, CYGB, SMARCA4, GNLY, CYB5B, COX6A1, LGALS3, SCO1, CYB561D2, CHCHD2, COX7A2L, CLU, AHRR, SCO2, CASP3, PRPS1, HMOX1, BCL2L11, MCL1, GSTM1,
TPPP, CHCHD4, CYP51A1, COA8, NR1I3, COX20, CUL9, CYP2C19, NCF2, CASP7, IFT57, BCL2, EGLN2, MT-CO1, CDK1, MAPK14, CEBPA, COX7B, TGFB1, CYP2C9, RAC1, ABCB1, TFAP2A, DIABLO, COX10,
GSTT1, VKORC1, ALDH2, CYP17A1, ADORA2A, NAT2, KITLG, HIF1A, PGRMC2, TP73, CCS, NQO1, PTPN1, CYP1A1, CYP2W1, CYP2U1, PECAM1, CYBA, BAD, CFL1, CYP4V2, SOD1, MIR4276, HSD3B2, BID,
CYP27A1, VRK2, COX15, BAX, GSTM2, NR5A2, STAR, COA3, BCL2L1, BAK1, COX17, AFP, CYP1B1, NCF1C, CYP11A1, MT-CO2, PRELID1, HNF4A, HPCAL1, TNF, NR5A1, TACO1, CYP3A4, PGRMC1, EGR2,
CYP2D6, ELAVL1, HK1, CYP4Z1, NAT1, HTT, CYP2E1, TIGAR, PIDD1, TMBIM6, GATA6, PRKACA, SUOX, MYOC, GFER, HCCS, ARNT, CYP7A1, COX4I2, ADH1C, CYB5R4, COX6C, XDH, HTR2C, CASP9,
ABL1, IGF1R, NOAZFP, CYP2A6, AAAS, KCNA3, APP, NEWENTRY
